Organism: Homo sapiens
Source: Rat Genome Database Pathway Ontology annotations
Evidence codes: TAS traceable author statement

Genes annotated directly (2):
- BST1 (bone marrow stromal cell antigen 1): TAS PMID:23576305
- CD38 (CD38 molecule): TAS PMID:23576305

Pathway: ADP-ribosylation pathway, cyclic ribosylation
Cyclic ADP-ribosylation leads to the formation of second messengers with important roles in calcium signaling.
Identifier: PW:0002583
Parent terms: is a nicotinamide adenine nucleotide utilization pathway
